Hepatitis B
Homo sapiens, DisGeNET, curated associations

UMLS: C0019163
Class: Disease or Syndrome

Associated genes (32):
- IFNA1 (interferon alpha 1): score 0.40; CTD; 1 papers
- IFNA2 (interferon alpha 2): score 0.40; CTD; 3 papers
- IFNB1 (interferon beta 1): score 0.40; CTD; 1 papers
- IFNG (interferon gamma): score 0.40; CTD; 2 papers
- SLC10A1 (solute carrier family 10 member 1): score 0.40; CTD; 1 papers
- MIR122 (microRNA 122): score 0.40; CTD; 1 papers
- HP (haptoglobin): score 0.35; CTD; 1 papers
- IFNAR2 (interferon alpha and beta receptor subunit 2): score 0.34; CTD; 0 papers
- MIR192 (microRNA 192): score 0.34; CTD; 1 papers
- IL10RB (interleukin 10 receptor subunit beta): score 0.33; CTD; 0 papers
- IFNGR1 (interferon gamma receptor 1): score 0.32; CTD; 0 papers
- MIRLET7C (microRNA let-7c): score 0.32; CTD; 1 papers
- MIR204 (microRNA 204): score 0.32; CTD; 1 papers
- MIR100 (microRNA 100): score 0.31; CTD; 1 papers
- MIR148A (microRNA 148a): score 0.31; CTD; 1 papers
- MIR193B (microRNA 193b): score 0.31; CTD; 1 papers
- CYP2A6 (cytochrome P450 family 2 subfamily A member 6): score 0.30; CTD; 1 papers
- LOX (lysyl oxidase): score 0.30; CTD; 1 papers
- LOXL2 (lysyl oxidase like 2): score 0.30; CTD; 1 papers
- MIR125B2 (microRNA 125b-2): score 0.30; CTD; 1 papers
- MIR190A (microRNA 190a): score 0.30; CTD; 1 papers
- MIR194-2 (microRNA 194-2): score 0.30; CTD; 1 papers
- MIR28 (microRNA 28): score 0.30; CTD; 1 papers
- MIR99A (microRNA 99a): score 0.30; CTD; 1 papers
- MIR378A (microRNA 378a): score 0.30; CTD; 1 papers
- MIR455 (microRNA 455): score 0.30; CTD; 1 papers
- MIR885 (microRNA 885): score 0.30; CTD; 1 papers
- MIR365A (microRNA 365a): score 0.30; CTD; 1 papers
- MIR365B (microRNA 365b): score 0.30; CTD; 1 papers
- MIR1468 (microRNA 1468): score 0.30; CTD; 1 papers
- MIR378I (microRNA 378i): score 0.30; CTD; 1 papers
- MIR6881 (microRNA 6881): score 0.30; CTD; 1 papers
